Phenotype: Acrosomal hypoplasia
Species: Homo sapiens
Database: Human Phenotype Ontology gene annotations
Description: Reduction in the size of the acrosome of the head of spermatozoa.
Identifier: HP:0034913
Parent terms: is a Abnormal sperm head morphology

Genes with this phenotype in their diseases (2):
- ACTL7A (actin like 7A): spermatogenic failure 86 (OMIM:620499, 1/1)
- TEKT3 (tektin 3): spermatogenic failure 81 (OMIM:620277, 2/2)
